GO term: rescue of stalled cytosolic ribosome
Species: Xenopus laevis
Database: Gene Ontology annotations
Description: A process of cytosolic translational elongation that takes place when a cytosolic ribosome has stalled during translation, and results in freeing the ribosome from the stalled translation complex.
Identifier: GO:0072344
Parent terms: is a cytoplasmic translational elongation; is a ribosome disassembly
Child terms with annotated genes: CAT tailing (1)
Aspect: biological process
Evidence codes: IEA electronic annotation; ISS sequence or structural similarity

Genes annotated directly: acts upstream of or within, IEA (4):
trip4.L, znf598.L, znf598.S, ltn1.L

Genes annotated directly: acts upstream of or within, ISS (5):
klhdc10.L, pelo.L, skic8.L, usp10.L, usp10.S

Further genes annotated to more specific terms (1):
nemf.L
